Organism: Homo sapiens
Source: ChEA3 tissue library, upper GI
Content: genes co-expressed with the factor in samples of this tissue

Co-expressed genes (300):
DPY19L1P1 RP11-1109M24.13 BX842568.4 KLF2P1 LRRTM3 CPAP RHNO1 H4C3 SYNRG ZNF708 RPS2P7 CENPK CENPS-CORT HSF2 GTF2IRD1P1 CDC23 MZT1 RP11-331G2.6 PPM1B ING1 AC004824.1 AC004824.2 C21orf58 CEP152 RPLP0P2
SAMD5 KCNJ8 PDRG1 LY6G5B OAZ3 ATP1B4 AC006042.8 KCTD9P5 RP11-389O22.5 COP1P1 OMA1 TPT1P9 RP11-142L4.3 RPL12P24 MYO5BP3 KLF3P1 RPL31P2 RPL23AP91 RP11-351E7.2 DYRK4 TMEM78 HNRNPA3P11 RP11-463J7.3 RPL36 RP5-859M6.1
PCLAF PSMC3IP CENPE RPS24P13 RP11-435F17.1 TMEM237 A1BG ABHD1 PDCL3P6 DMAC2L SMYD4 RPSAP53 RP11-582E3.4 EZH2 P2RX2 HMG20A IMPG2 MAD2L1 INGX PTMAP5 AFM RP11-190C22.1 HJURP SLTM VSTM4
CDK1 DPY30 AC013470.6 MXD3 LSM2 HMGA1P3 PDE6B CENPC TYMS PRR11 MKRN9P AC005281.1 RPL3L HMGB2 AC013267.1 RPL12P38 KAT6B TEX30 CENPU COX16 ARL13B LRRC34 PBK ASAH2 CDCA3
QTMAN OLIG2 HAMP CACHD1 DRC3 APOC4 SPC24 C2orf68 MEMO1P3 SGO1P2 RPL9P8 ZCWPW2 MRGPRX1 LRRC75A SUMO1P1 PNMT MRGPRX2 RP11-71H17.1 IL2RG RP11-255M6.1 CKS2 TLE4 GCSH CCDC34 RP11-58E21.1
RCCD1 RPS19 VPS50 KIF20B TDRP DGCR6 CLXN FTLP6 SLC39A4 METTL14 ELAVL2 RP11-461G12.2 ZNF564 RP11-1029F8.1 AC079753.4 GPC2 SRSF3 RP11-240B13.2 RPL39L GIN1 ARHGAP24 ISCA2 RGPD4 RSPH10B2 H2BC4
GARIN5A FTSJ1 NME6 PAQR9 HES1 HORMAD1 FAM185A RP11-49K24.6 CHST9 MTCO2P20 RP3-419C19.2 DIP2C-AS1 RPL5P2 RP11-263K19.8 RPL31P57 IFT122 DPPA3 RP11-524C21.1 SAE1 AC015922.5 NGF SLC35B1 EIF3KP2 TNFSF11 TDP1
SEMA5B RP11-777B9.4 RP11-170N16.2 AC111200.2 PIGF AL590762.7 NCAPG RPLP2 NPM1P8 PPP1R26P1 CTC-543D15.1 PRTFDC1 RP11-130L8.3 LUZP4P1 RPL23 KCTD21 AAMDC MED20 RP11-685B14.3 RPS12 HMGB1P35 SHLD2P1 HMGN2 CBLN3 CELA2A
ASPM WDR83 GPR156 DHODH ZNF114 SCRT1 SCGB2A1 H3P44 KCNMB4 TMEM14A SGO2 AC098824.6 RPS25 RPS2P35 AC008072.1 CTD-2182N23.1 AGGF1P8 RP11-420A21.1 ALG10B DCAF8L2 ACOT13 C4orf36 TPK1 HYPK MPHOSPH9
RBM7 AGTR2 SH3RF1 PDE6C RP11-298I3.5 PINLYP LRP5L NSRP1 SUB1 CCN6 RPS3AP25 RPS2P44 CETN3 RPLP1 SLC7A9 EIF4EBP3 RP1-302G2.5 RPS15AP40 KIF20A ZNF784 CYP3A43 RP11-831H9.11 GNG5 AC017081.1 AC017081.3
COMMD4 MALSU1 SNRPF HMGB1 TSHZ2 GRIN3B CTA-253N17.1 GPAM DTWD1 RPL35P9 KRT18P36 CIMIP2A PLEKHG7 RSBN1 RP11-382N13.1 LDLRAD1 CEP97 SMC4 CCDC81 TOP2A RPL5P27 DNAH6 B9D1 ERFE CUL7
VENTXP4 C16orf89 DDTL MYCBPAP CTSC RP11-34P1.2 BIN3 CHID1 AC090286.2 SCO1 H2AC25 CD19 ZNF329 RPL28 RPL21P7 GPR180 STX2 MTHFS C17orf75 RP11-366M4.1 SPATA3 EEF1B2P6 EPM2A CMC2 FAHD1

Transcription factor: ZNF136 (zinc finger protein 136)
